# GO0006595 polyamine metabolic process

Organism: Homo sapiens
Source: miEAA, miRWalk GO mature

microRNAs (34):
hsa-let-7a-5p, hsa-let-7d, hsa-let-7e-5p, hsa-miR-1-3p, hsa-miR-100-5p, hsa-miR-107, hsa-miR-149-5p, hsa-miR-151a-3p, hsa-miR-155-5p, hsa-miR-15a-5p, hsa-miR-17-5p, hsa-miR-186-5p, hsa-miR-192-5p, hsa-miR-193b-3p, hsa-miR-21-5p, hsa-miR-222-3p, hsa-miR-26b-5p, hsa-miR-30d-5p, hsa-miR-320a-3p, hsa-miR-324-3p, hsa-miR-335-5p, hsa-miR-34a-5p, hsa-miR-375-3p, hsa-miR-423-5p, hsa-miR-455-3p,
hsa-miR-484, hsa-miR-615-3p, hsa-miR-652-3p, hsa-miR-7-1-3p, hsa-miR-7-5p, hsa-miR-744-5p, hsa-miR-762, hsa-miR-769-5p, hsa-miR-92a-3p
